Organism: Homo sapiens
Source: ChEA3 tissue library, pancreas
Content: genes co-expressed with the factor in samples of this tissue

Co-expressed genes (300):
TGIF2, MEX3A, IGF2BP1, FBN3, KDM5B, DBN1, COL26A1, TEAD2, AMOT, COL4A6, LIN28B, PARD6G, SMO, HEPH, PLEKHA8, HIC2, FZD7, LAMA1, SPMIP5, PRTG, SBK1, FOXA1, TYRO3, COL4A5, APOE,
SSC4D, PCDHB2, SOX11, ZNF286A, AC104131.1, ARID3B, PLPPR3, CLDN19, CDH2, DPY19L3, SINHCAF, TRIM24, GLDC, FRAS1, CAVIN4, GATA4, MACROH2A2, VWCE, ADAMTS7, FBLN1, SP8, C5, NLGN4X, PURG, TUBB4A,
CLDN6, FIGNL2, FZD2, ADAMTS16, NIPSNAP1, CCNJ, NR6A1, TCF3, LIN28A, IGLON5, ARID3A, FREM2, SALL4, E2F5, CBS, MARCKSL1, TRIM71, QPRT, CDK2, GAL3ST3, ZNF48, TET1, CPXM1, LYPD6, AMHR2,
TSPAN6, STK26, CDH6, LYPD6B, NREP, FZD5, FGFR2, MSANTD3-TMEFF1, KDM6A, IGSF3, ISX, CD276, LDHB, LRRN1, SLC7A3, EPHB4, RCN2, NHSL1, PCDHGB4, SOX4, NXPH2, UBTD2, ADGRA3, TUBB2B, TUBB3,
TMSB15A, ZNF738, EFNA4, SCUBE3, IPO5P1, ADGRL3, ZBTB39, LAPTM4B, CTPS2, LLGL1, GTF2IP4, ROR2, EXOC7, MTTP, MFAP2, MDK, ZNF74, DIPK2A, COL2A1, ADAMTS19, GPC2, KDM1A, PABPC4L, TUBA5P, ZMYM3,
ADH5, IGDCC4, FLRT3, TMEFF1, EPHA6, SERINC5, HNRNPA0, GPR161, PCDHB5, PTPRG, RIMS4, NINL, ZNF764, ACSS3, RCOR2, LRP6, RCC2, FAM171A2, CCNJL, PLCG1, NONO, F2, OTX2, SERPINH1, CDX2,
HYCC1, CKAP4, SORD, B4GALNT4, AC243790.1, HTR1E, NNAT, CGA, KEL, DLL1, IGDCC3, ACVR2B, NT5DC2, SLC2A3, GUCA1A, HMGA2, UGT3A1, PLA2G12B, IL17RD, TBC1D16, CTXN1, BIN1, PANK1, GATA6, PLEKHG4B,
PBX2, PAPSS1, GUCY1A2, DNMT3A, MSH6, CBX1, BCL7A, RAB34, CPN1, SLC16A1, KLHL23, AGO1, CACHD1, PLS3, ARL5B, CCDC8, RP11-350D17.3, CADM4, EMID1, B3GALT1, PACC1, THSD7B, HABP2, AFP, HYAL2,
DUSP9, LHFPL1, ACTG1, CEBPA, HNRNPLL, GYG2, USP22, HMGN1, STMN1, RHOU, DNMT3B, ART5, FOXO3B, MYCN, TMTC4, VTN, ZNF532, SEMA3D, FGD1, LHFPL3, RBBP4, YPEL4, SPHK2, PTPN5, PGA5,
JAG1, AKR1D1, CRACD, MEGF10, ZFP42, PMEL, CIB2, PXDN, NPY1R, SNCAIP, L1TD1, ABCC6P1, TLN2, ELAVL1, APOA1, CTD-2005D20.1, RNASEH1P1, CECR2, SMIM10L2A, P3H1, KRAS, ZBED4, ARHGAP42P2, MYCL, LAMB1,
XXYLT1, MYH10, HDAC2, DUSP5, SMTNL2, GLYATL1, GPC3, UNC93A, ATP11C, KLHL13, AGPAT4, RBM46, SVOPL, CTB-50L17.10, PCDH15, RAD1P2, NDST1, ARID3C, VEZT, MVB12B, CENPV, TIA1, PDIA5, FRAT1, MAGED4B,
NEUROG3, PALM, TBX22, SEMA6A, PRSS35, GPRC5C, RTN4R, TLE1P1, SLC2A14, CNTNAP4, FLRT2, NCAPD2P1, TNFRSF10B, TMEM98, IDH1, WEE1, TCF7L1, CTD-2342I9.1, FREM1, SMARCD1, FGD6, AMMECR1, ENAH, BRSK1, CSRP2

Transcription factor: CBX2 (chromobox 2)
